Disease: brachydactyly type A1C
Species: Xenopus tropicalis
Database: Alliance of Genome Resources disease annotations
Description: A brachydactyly type A1 has material basis in homozygous or heterozygous mutation in the GDF5 gene on chromosome 20q11.
Identifier: DOID:0110977
Synonyms: BDA1C; brachydactyly type A1, C
Parent terms: is a brachydactyly type A1; is a genetic disease
Evidence codes: IEA electronic annotation

Associated genes (1):
- gdf5 (growth differentiation factor 5): implicated via orthology, IEA based on GDF5 (Hsa), Gdf5 (Mmu)
